Organism: Homo sapiens
Source: ChEA3 tissue library, lymphatic
Content: genes co-expressed with the factor in samples of this tissue

Co-expressed genes (300):
GAL3ST4, FOXN1, DEFA6, PAX1, NAT14, SMPD3, CD1B, CALN1, SSBP3, CD1A, CD1E, PTCRA, CCL25, ST8SIA2, FAM163A, MTA3, ELOVL4, RAG2, KRT19P1, CBX2, PRKCG, PITPNM2, GRAP2, SLC46A2, PSMB11,
MAP1A, SSTR3, CYP26B1, GJB6, CIB2, TERT, RAG1, RP11-872D17.8, AC104389.2, TBATA, TRBV4-3, ASCL1, EPX, CLEC2L, LETM1, JPH1, EPHB6, UGT3A2, PRSS16, PAFAH2, DMRT2, SLC7A3, CD8B, PTP4A2, TCF12,
HDAC7, SLC29A1, GLI2, CHRNA3, UHRF1, STMN1, CCR9, TFDP2, HES3, EMILIN3, SOX4, MAPK4, ADA, FBXL12, PLEK2, IRS4, AGTR2, SLIT1, SMARCA4, SRY, SAMD1, RP1-37N7.5, CAPN11, DDR1, TRBV12-4,
BHLHE23, NPPC, STOX1, FATE1, CD8B2, ABCD3, ADORA2A, NUCB2, GSE1, HDGF, TRBV4-1, ZNF750, MCHR1, TRBC2, PNMA8A, LEF1, COL27A1, TRBV12-3, PPP1R1C, S100A14, MNS1, RAB42, PKP1, CLEC1A, COL17A1,
ARPP21, AXIN2, IL36A, SATB1, IRS1, PLCL1, NLGN4X, SH2D7, NSD2, BCL11B, PEX5, PSIP1, GPC2, DAPK1, TUBB, PABPC4L, TSHR, TRBV12-5, LMNB1, E2F2, TMEM72, LIN28B, MKI67, OLFM3, TCF7,
ANHX, HS3ST6, ADGRB2, NKAIN4, TRBV9, KRT5, SH3GL3, OR7E122P, TRBV4-2, UBE2SP1, CAPN6, DNTT, CD3G, KRT31, MOB1B, PLXDC1, ZNF496, TENM1, NOTCH3, GAL3ST3, OR10T2, RPS18P9, BCL9, AEBP1, CNTNAP2,
IKZF2, LSM3P3, GAPDHP37, TRBV5-7, ELFN1, CFC1, NREP, OSBPL5, CAPSL, TOP2A, DEFA8P, ABCG4, PPP2R3B, CD99, WNK2, PTK7, MAL, COL26A1, ZBED2, IL17REL, SCAI, ARHGAP42, CALM3, RTL10, MYB,
HOMER2P2, SEPHS1, FOXD4L3, CRIPTO, TMPO, CEP128, C11orf16, CTCF, PTPRD, KCNA1, DRP2, CRYGN, CCDC8, KCNIP3, CYP2U1, HIRA, NPFFR2, ARL5C, PXYLP1, EPHX2, THEMIS, GABRA1, PTGDR2, KDM1A, GAS2L1P1,
TTK, SBK1, CHD1, AOX3P, CD1C, EDEM1, NONO, UTF1, H1-0, PRPF19, TRBV20-1, CD4, HSPA8P20, TSC22D1, EI24P2, COL11A2, STK32B, NXPH2, INCENP, TRBV3-2, CUX1, KREMEN2, PLTP, CHRM2, HMGA1,
NPTX1, KRT32, CAMK4, TBC1D19, SOWAHA, MDK, TPX2, TRBV5-6, SLC17A8, NECTIN1, ZNF444, TRBV30, TRBV6-2, GPR31, TRBV5-5, RPL3P7, USP7, SFPQ, SIX2, PPBPP2, RNASEH2B, ITM2A, CSH1, SMC4, OR10AC1,
LDLRAD4, TRBV5-1, PNMA8B, NTF4, KIAA1549, CEP70, TRBV6-5, SMARCD1, BAHCC1, RPL12P38, MTSS2, LRRC14B, FOXM1, CLIP3, CTB-147C22.3, CCR12P, CTB-14A14.2, RPL7P45, IDH3A, TRBV8-2, MEST, SEPTIN9, SYNCRIP, PRL, DHFR,
TRAV40, AC016708.2, IGDCC4, TRIM24, PKDCC, NEIL3, SH2D1A, TRBV6-1, PTPRF, IGF2BP1, CDT1, PELI2, LZTFL1, NINL, SOX12, DLEU7, TRBV15, ZNF512B, OPALIN, MSI2, CTB-50L17.10, TSLIG3B, SMIM24, OR10T1P, PRSS59P

Transcription factor: FOXO6 (forkhead box O6)
